# Tedc1

Organism: Mus musculus
Source: miEAA, miRTarBase mature

microRNAs (3):
mmu-miR-495-3p, mmu-miR-5113, mmu-miR-1192
